1-acylglycerophosphocholine O-acyltransferase activity
Xenopus tropicalis, Gene Ontology annotations

Catalysis of the reaction: 1-acyl-sn-glycero-3-phosphocholine + acyl-CoA = phosphatidylcholine + CoA.

Identifier: GO:0047184
Parent terms: is a acyltransferase activity, transferring groups other than amino-acyl groups
Aspect: molecular function
Evidence codes: IBA biological aspect of ancestor; IEA electronic annotation

Genes annotated directly (2):
- lpcat3 (lysophosphatidylcholine acyltransferase 3): enables, IEA; IBA
- tafazzin (tafazzin, phospholipid-lysophospholipid transacylase): enables, IBA

Genes annotated directly: enables, IEA (4):
- lpcat1 (lysophosphatidylcholine acyltransferase 1)
- lpcat2 (lysophosphatidylcholine acyltransferase 2)
- lpcat4 (lysophosphatidylcholine acyltransferase 4)
- prdx6 (peroxiredoxin 6)
